Organism: Mus musculus
Source: Gene Ontology annotations
Aspect: cellular component
Evidence codes: IBA biological aspect of ancestor; IDA direct assay; IEA electronic annotation; ISO sequence orthology

Genes annotated directly (19):
- Psmb8: part of, IDA PMID:16857966; IDA PMID:17540904; IEA
- Psmb1: part of, IDA PMID:16857966; IDA PMID:17540904; IDA PMID:20498273; IEA; 2 more
- Psmb11: part of, IDA PMID:17540904; IEA
- Psma8: part of, IEA
- Psmb7: part of, IDA PMID:16857966; IDA PMID:20498273; IEA; ISO
- Psmb4: part of, IDA PMID:16857966; IDA PMID:20498273; IEA; ISO
- Psma3: part of, IDA PMID:16857966; IDA PMID:20498273; IEA; ISO
- Psma7: part of, IDA PMID:16857966; IDA PMID:20498273; IEA; ISO
- Psma1: part of, IDA PMID:16857966; IDA PMID:20498273; IEA; ISO
- Psmb10: part of, IDA PMID:16857966; IDA PMID:17540904; IEA
- Psma4: part of, IDA PMID:16857966; IDA PMID:20498273; IEA; ISO
- Psmb9: part of, IDA PMID:16857966; IDA PMID:17540904; IEA
- Psmb2: part of, IDA PMID:16857966; IDA PMID:17540904; IDA PMID:20498273; IEA; 1 more
- Psmb3: part of, IDA PMID:10436176; IDA PMID:16857966; IDA PMID:20498273; IEA; 1 more
- Psma2: part of, IDA PMID:16857966; IDA PMID:20498273; IEA; ISO
- Psma5: part of, IDA PMID:16857966; IDA PMID:17540904; IDA PMID:20498273; IEA; 1 more
- Psma6: part of, IDA PMID:16857966; IDA PMID:20498273; IEA; ISO
- Psmb5: part of, IDA PMID:15198663; IDA PMID:16857966; IDA PMID:17540904; IDA PMID:20498273; 2 more
- Psmb6: part of, IDA PMID:16857966; IDA PMID:20498273; IEA; ISO

GO term: proteasome core complex
A multisubunit barrel shaped endoprotease complex, which is the core of the proteasome complex.
Identifier: GO:0005839
Synonyms: macropain
Parent terms: is a intracellular protein-containing complex; is a catalytic complex; part of proteasome complex
Child terms with annotated genes: proteasome core complex, alpha-subunit complex (8); proteasome core complex, beta-subunit complex (11)
